microRNA set: LRR domain binding (GO:0030275)
Species: Mus musculus
Database: miEAA, GO Annotations indirect mature

microRNAs (44):
- mmu-miR-1192
- mmu-miR-126a-5p
- mmu-miR-143-3p
- mmu-miR-145a-5p
- mmu-miR-148a-3p
- mmu-miR-148b-3p
- mmu-miR-152-3p
- mmu-miR-155-5p
- mmu-miR-17-5p
- mmu-miR-19b-3p
- mmu-miR-210-3p
- mmu-miR-223-3p
- mmu-miR-24-3p
- mmu-miR-297a-5p
- mmu-miR-297b-5p
- mmu-miR-297c-5p
- mmu-miR-301b-3p
- mmu-miR-3065-5p
- mmu-miR-30e-5p
- mmu-miR-324-3p
- mmu-miR-329-3p
- mmu-miR-340-5p
- mmu-miR-362-3p
- mmu-miR-362-5p
- mmu-miR-466d-5p
- mmu-miR-466h-3p
- mmu-miR-466h-5p
- mmu-miR-466i-3p
- mmu-miR-466i-5p
- mmu-miR-466j
- mmu-miR-466k
- mmu-miR-466l-5p
- mmu-miR-466m-5p
- mmu-miR-466n-5p
- mmu-miR-495-3p
- mmu-miR-5107-5p
- mmu-miR-541-5p
- mmu-miR-669a-3-3p
- mmu-miR-669a-3p
- mmu-miR-669m-5p
- mmu-miR-669o-3p
- mmu-miR-696
- mmu-miR-741-3p
- mmu-miR-7b-5p
